Gene set: DNA Recombination (GO:0006310)
Species: Homo sapiens
Database: Enrichr library GO Biological Process 2026
Set type: genes annotated to a Gene Ontology biological process
Resource: http://www.geneontology.org/

Genes (55):
- BLM (BLM RecQ like helicase)
- RBBP8 (RB binding protein 8, endonuclease)
- ERCC4 (ERCC excision repair 4, endonuclease catalytic subunit)
- SYCE2 (synaptonemal complex central element protein 2)
- EXO1 (exonuclease 1)
- BARD1 (BRCA1 associated RING domain 1)
- RAD54L (RAD54 like)
- RPA1 (replication protein A1)
- RHNO1 (RAD9-HUS1-RAD1 interacting nuclear orphan 1)
- RMI1 (RecQ mediated genome instability 1)
- ENDOG (endonuclease G)
- MRE11 (MRE11 double strand break repair nuclease)
- RAD21 (RAD21 cohesin complex component)
- SYCP2 (synaptonemal complex protein 2)
- SUPV3L1 (Suv3 like RNA helicase)
- SYCE1 (synaptonemal complex central element protein 1)
- TOPBP1 (DNA topoisomerase II binding protein 1)
- RAD51D (RAD51 paralog D)
- DMC1 (DNA meiotic recombinase 1)
- HMGB3 (high mobility group box 3)
- SYCP3 (synaptonemal complex protein 3)
- XRCC6 (X-ray repair cross complementing 6)
- XRCC2 (X-ray repair cross complementing 2)
- RAD50 (RAD50 double strand break repair protein)
- SYCP1 (synaptonemal complex protein 1)
- RAD54B (RAD54 homolog B)
- RMI2 (RecQ mediated genome instability 2)
- HDAC10 (histone deacetylase 10)
- MSH2 (mutS homolog 2)
- XRCC3 (X-ray repair cross complementing 3)
- RAD51B (RAD51 paralog B)
- ERCC1 (ERCC excision repair 1, endonuclease non-catalytic subunit)
- TOP3B (DNA topoisomerase III beta)
- BRIP1 (BRCA1 interacting DNA helicase 1)
- RAD52 (RAD52 DNA repair protein)
- RTEL1 (regulator of telomere elongation helicase 1)
- RAD51C (RAD51 paralog C)
- RUVBL2 (RuvB like AAA ATPase 2)
- RAD51 (RAD51 recombinase)
- RAG1 (recombination activating 1)
- XRCC5 (X-ray repair cross complementing 5)
- GEN1 (GEN1 structure-specific endonuclease)
- ZGRF1 (zinc finger GRF-type containing 1)
- SYCE3 (synaptonemal complex central element protein 3)
- HMGB1 (high mobility group box 1)
- THAP9 (THAP domain containing 9)
- TEX12 (testis expressed 12)
- TOP3A (DNA topoisomerase III alpha)
- TREX1 (three prime repair exonuclease 1)
- MSH3 (mutS homolog 3)
- NBN (nibrin)
- FIGNL1 (fidgetin like 1)
- BRCA1 (BRCA1 DNA repair associated)
- FIRRM (FIGNL1 interacting regulator of recombination and mitosis)
- UHRF1 (ubiquitin like with PHD and ring finger domains 1)
